# immunodeficiency 57

Organism: Homo sapiens
Source: Alliance of Genome Resources disease annotations
Evidence codes: IAGP association of genotype and phenotype

A primary immunodeficiency disease characterized by recurrent infections starting in the first year of life, lymphopenia, altered production of various cytokines, inflammatory polyarthritis, and chronic active inflammation of the digestive tract that has material basis in homozygous or compound heterozygous mutation in the RIPK1 gene on chromosome 6p25.2.

Associated genes (1):
- RIPK1 (receptor interacting serine/threonine kinase 1): implicated, IAGP

Identifier: DOID:0111952
Synonyms: IMD57; immune dysregulation-inflammatory bowel disease-arthritis-recurrent infections-lymphopenia syndrome; immune dysregulation-inflammatory bowel disease-arthritis-recurrent infections syndrome; immunodeficiency 57 with autoinflammation
Parent terms: is a autosomal recessive disease; is a primary immunodeficiency disease
